Organism: Homo sapiens
Source: DisGeNET, all sources
Class: Finding

Score 0.1 to 0.3 (12):
BGN, BMPR1B, SLC26A2, FBN1, FGFR1, IHH, MMP2, MMP14, NPR2, DDR2, GDF5, ADAMTS10

Disease: Broad metacarpals
UMLS: C1842229
